# ADPGK

Organism: Homo sapiens
Source: miEAA, NPInter mature

microRNAs (29):
hsa-miR-181a-2-3p hsa-miR-570-3p hsa-miR-3163 hsa-miR-378c hsa-miR-7-2-3p hsa-miR-425-3p hsa-miR-526b-3p hsa-miR-145-3p hsa-miR-29a-3p hsa-miR-431-3p hsa-miR-4276 hsa-miR-1264 hsa-miR-302c-3p hsa-miR-4254 hsa-miR-769-3p hsa-miR-1304-5p hsa-miR-127-3p hsa-miR-378a-3p hsa-miR-378b hsa-miR-3143 hsa-miR-100-3p hsa-miR-1200 hsa-miR-548c-3p hsa-miR-340-3p hsa-miR-654-3p
hsa-miR-410-3p hsa-miR-24-2-5p hsa-miR-7-1-3p hsa-miR-422a
